Organism: Homo sapiens
Source: GeneSigDB
Tissue: Breast
Study organism: Human
Platform: Custom cDNA Array
Source paper: PMID 16322222, SuppTable21

Genes (180):
CITED2, ATP6AP2, LRP3, ROBO3, THBS2, HSD17B11, HES4, SLC19A1, MGST1, MDK, COL1A2, DZIP1, PRSS2, IGFBP5, LRRN1, VAMP8, LTA4H, PCSK2, PLOD2, CEMIP, HAS3, CDC42EP3, MAN1A1, RASAL3, COL4A1,
UAP1, FOXD1, SBDS, NRG1, AGAP1, CTSF, HOXB2, MAP3K10, P3H1, SMTN, SQLE, TAX1BP1, NTN4, WFS1, ADM, PLEK2, ECM1, HMOX1, ACSL5, SPATA20, OAS3, ZNF280D, LRRC20, LMO4, TWIST1,
LRPAP1, ZBTB21, FUT2, BLVRB, LAMP1, BCAT1, ID4, EGLN3, FSD1, ALCAM, COL3A1, EREG, ENDOG, APLP1, MUC5AC, CDC25B, KRT19, TRIB3, ITPR3, PARVA, PLAAT3, SFRP1, NNMT, PDE4DIP, GFRA1,
CBR1, PRSS3, TBX19, MEGF6, PHGDH, CYP1B1, PRTFDC1, SLITRK5, EEF1B2, POU4F1, P3H3, RB1, INA, PPIL1, WDPCP, RABAC1, PLOD1, RRH, FBXL7, SPOCK1, HSD17B12, CAVIN2, RAB32, STAM2, CTSV,
VEGFB, LAPTM5, HEXB, CTSA, SUSD2, SECTM1, SLC38A4, SCG2, MAP2K1, APMAP, PLTP, KDELR3, CPVL, BCKDHA, GMFG, B3GALNT1, CCNDBP1, MGLL, PRSS1, DUSP6, SLC16A2, PDLIM4, LGALS3BP, PCID2, RP4-788L13.1,
SLC43A3, FABP5, MUC1, GGH, EIF4EBP1, PODXL, FGF2, TPP1, EPDR1, LAMA5, CLU, CD163L1, NDRG1, GCA, FLNC, KCNIP1, CBS, DPYD, SPINT2, SLC16A3, SLC27A5, CLN3, CCND1, CCNB2, CLEC2B,
SERPINB5, KCTD5, ANKRD1, GPR35, ATP6AP1, PLBD1, H2BC12, EPAS1, THBS1, LY6K, COCH, CTSH, ESAM, PRKCZ, GALNS, CTSL, ITGA6, COL5A2, NR4A2, RNF167, TNFSF15, SOX12, PPRC1, ARAP3, FAM107B,
CDKN2C, USP11, SGK1, KRT18, ITGA10

Signature: Breast_Mazurek05_187genes
Supplementary Table 2 Complete list of differentially expressed genes in wild-type but not in phospho-mutant galectin-3 transfectants
